# voltage-gated calcium channel complex

Organism: Saccharomyces cerevisiae S288C
Source: Gene Ontology annotations
Aspect: cellular component
Evidence codes: IBA biological aspect of ancestor

A protein complex that forms a transmembrane channel through which calcium ions may pass in response to changes in membrane potential.

Genes annotated directly (1):
- CCH1 (calcium channel protein CCH1): part of, IBA

Identifier: GO:0005891
Synonyms: voltage gated calcium channel complex; voltage-dependent calcium channel complex; voltage-sensitive calcium channel complex
Parent terms: is a calcium channel complex; is a plasma membrane protein complex
